GO term: dynorphin receptor activity
Species: Rattus norvegicus
Database: Gene Ontology annotations
Description: Combining with a dynorphin peptide, and transmitting the signal across the membrane by activating an associated G-protein. Dynorphin is any opioid peptide that is generated by cleavage of the precursor protein prodynorphin.
Identifier: GO:0038048
Parent terms: is a G protein-coupled opioid receptor activity; is a G protein-coupled peptide receptor activity
Aspect: molecular function
Evidence codes: IBA biological aspect of ancestor; IEA electronic annotation; ISO sequence orthology; ISS sequence or structural similarity

Genes annotated directly (1):
- Oprk1 (opioid receptor, kappa 1): enables, IEA; ISS; IBA; ISO
